microRNA set: peptidyl-arginine 3-dioxygenase activity (GO:0106157)
Species: Homo sapiens
Database: miEAA, GO Annotations indirect mature

microRNAs (2):
hsa-miR-149-5p hsa-miR-378c
